AP001615.9
Homo sapiens, miEAA, NPInter mature

microRNAs (5):
- hsa-miR-149-3p
- hsa-miR-6504-3p
- hsa-miR-3064-3p
- hsa-miR-378c
- hsa-miR-193b-3p
